Organism: Danio rerio
Source: FishEnrichr library Phenotype GeneRIF Predicted zscore
Set type: genes predicted for the term from their co-expression with genes already linked to it

Genes (111):
- ackr3b (atypical chemokine receptor 3b)
- acvrl1 (activin A receptor like type 1)
- add3a (adducin 3 (gamma) a)
- adgra2 (adhesion G protein-coupled receptor A2)
- ahr2 (aryl hydrocarbon receptor 2)
- amotl2a (angiomotin like 2a)
- angptl2b (angiopoietin like 2b)
- aqp8a.1 (aquaporin 8a, tandem duplicate 1)
- bmp10 (bone morphogenetic protein 10)
- cav1 (caveolin 1)
- ccdc80 (coiled-coil domain containing 80)
- cdh2 (cadherin 2, type 1, N-cadherin (neuronal))
- cdh5 (cadherin 5)
- cmlc1 (cardiac myosin light chain-1)
- cnn2 (calponin 2)
- creb3l2 (cAMP responsive element binding protein 3 like 2)
- crip2 (cysteine rich protein 2)
- dll4 (delta like canonical Notch ligand 4)
- dtnba (dystrobrevin, beta a)
- dusp6 (dual specificity phosphatase 6)
- ednraa (endothelin receptor type Aa)
- egfl7 (EGF like domain multiple 7)
- ehd1b (EH domain containing 1b)
- epas1b (endothelial PAS domain protein 1b)
- ephb4b (eph receptor B4b)
- erg (ETS transcription factor ERG)
- esama (endothelial cell adhesion molecule a)
- flncb (filamin C, gamma b (actin binding protein 280))
- flt1 (fms related receptor tyrosine kinase 1)
- flt4 (fms related receptor tyrosine kinase 4)
- fosl2 (FOS like 2, AP-1 transcription factor subunit)
- foxc1a (forkhead box C1a)
- foxc1b (forkhead box C1b)
- frem1b (Fras1 related extracellular matrix 1b)
- fzd2 (frizzled class receptor 2)
- gas6 (growth arrest specific 6)
- gata4 (GATA binding protein 4)
- gata5 (GATA binding protein 5)
- gata6 (GATA binding protein 6)
- gna12a (G protein subunit alpha 12a)
- gpib (glucose-6-phosphate isomerase b)
- heg1 (heart development protein with EGF like domains 1)
- hspa12b (heat shock protein family A (Hsp70) member 12B)
- hspb11 (heat shock protein, alpha-crystallin-related, b11)
- hspb7 (heat shock protein family B (small) member 7)
- igf2b (insulin like growth factor 2b)
- il6st (interleukin 6 cytokine family signal transduce)
- itga5 (integrin subunit alpha 5)
- itgb1a (integrin subunit beta 1a)
- jam3b (junctional adhesion molecule 3b)
- jdp2b (Jun dimerization protein 2b)
- kank2 (KN motif and ankyrin repeat domains 2)
- kcnh6a (potassium voltage-gated channel subfamily H member 6a)
- kdr (kinase insert domain receptor (a type III receptor tyrosine kinase))
- kdrl (kinase insert domain receptor like)
- klf6a (KLF transcription factor 6a)
- krt8 (keratin 8)
- lama5 (laminin subunit alpha 5)
- lrrc39 (leucine rich repeat containing 39)
- ltbp3 (latent transforming growth factor beta binding protein 3)
- macf1a (microtubule actin crosslinking factor 1a)
- mcamb (melanoma cell adhesion molecule b)
- mef2ca (myocyte enhancer factor 2ca)
- mmp14b (matrix metallopeptidase 14b (membrane-inserted))
- mmp2 (matrix metallopeptidase 2)
- msna (moesin a)
- msrb3 (methionine sulfoxide reductase B3)
- mvp (major vault protein)
- myh10 (myosin, heavy chain 10, non-muscle)
- mylk3 (myosin light chain kinase 3)
- myo18ab (myosin XVIIIA b)
- myo1cb (myosin Ic, paralog b)
- myo1ea (myosin IEa)
- net1 (neuroepithelial cell transforming 1)
- nkx2-5 (NK2 homeobox 5)
- notch1b (notch receptor 1b)
- nppa (natriuretic peptide A)
- nppb (natriuretic peptide B)
- pard6gb (par-6 family cell polarity regulator gamma b)
- pdgfrb (platelet-derived growth factor receptor, beta polypeptide)
- pgk1 (phosphoglycerate kinase 1)
- piezo1 (piezo type mechanosensitive ion channel component 1 (Er blood group))
- plod1a (procollagen-lysine, 2-oxoglutarate 5-dioxygenase 1a)
- popdc2 (popeye domain cAMP effector 2)
- ppp2r3a (protein phosphatase 2, regulatory subunit B'', alpha)
- rhoua (ras homolog family member Ua)
- rnf207b (ring finger protein 207b)
- rock2a (rho-associated, coiled-coil containing protein kinase 2a)
- sele (selectin E)
- smad1 (SMAD family member 1)
- socs3a (suppressor of cytokine signaling 3a)
- sox18 (SRY-box transcription factor 18)
- sox7 (SRY-box transcription factor 7)
- spry4 (sprouty homolog 4 (Drosophila))
- tbx20 (T-box transcription factor 20)
- tek (TEK tyrosine kinase, endothelial)
- tgfb2 (transforming growth factor, beta 2)
- tgfb3 (transforming growth factor, beta 3)
- tie1 (tyrosine kinase with immunoglobulin-like and EGF-like domains 1)
- tmem88a (transmembrane protein 88 a)
- tnfrsf1a (tumor necrosis factor receptor superfamily, member 1a)
- tnnt2a (troponin T type 2a (cardiac))
- trim63a (tripartite motif containing 63a)
- trpv4 (transient receptor potential cation channel, subfamily V, member 4)
- urp1 (urotensin-related peptide 1)
- vclb (vinculin b)
- vgll4b (vestigial-like family member 4b)
- wls (Wnt ligand secretion mediator)
- wwtr1 (WW domain containing transcription regulator 1)
- zeb1b (zinc finger E-box binding homeobox 1b)
- zeb2a (zinc finger E-box binding homeobox 2a)

Set: regulation of blood vessel remodeling
